Organism: Homo sapiens
Source: CellMarker 2.0
Tissue: Foreskin
Condition: normal

Marker genes (2):
- CD46 (CD46 molecule): single-cell sequencing (PMID 23482486)
- CSPG4 (chondroitin sulfate proteoglycan 4): reported as MCSP; experiment (PMID 14573520)

Cell type: Epidermal stem cell, Foreskin
Cell Ontology: CL:1000428
Papers: Role of melanoma chondroitin sulphate proteoglycan in patterning stem cells in human interfollicular epidermis. Development (Cambridge, England) 2003 (PMID 14573520) | Single-cell gene expression profiling reveals functional heterogeneity of undifferentiated human epidermal cells. Development (Cambridge, England) 2013 (PMID 23482486)
